# Abnormal number of erythroid precursors (HP:0012131)

Organism: Homo sapiens
Source: Enrichr library Human Phenotype Ontology
Set type: genes associated with a phenotype
Resource: http://www.human-phenotype-ontology.org/

Genes (9):
CDIN1, PUS1, RPL35A, CDAN1, KLF1, RPS14, G6PC3, RPS17, CBLIF
